Organism: Rattus norvegicus
Source: Rat Genome Database disease ontology annotations
Evidence codes: IAGP association of genotype and phenotype; ISO sequence orthology

Genes annotated directly (65):
- Ifna2 (interferon alpha 2): susceptibility, ISO PMID:22610944
- Ifnl1 (interferon, lambda 1): ISO PMID:21957142
- Mir155 (microRNA 155): ISO PMID:30735455
- Ncr1 (natural cytotoxicity triggering receptor 1): ISO PMID:29625837 | disease progression, ISO PMID:26291078 | severity, ISO PMID:28328926
- Apoa1 (apolipoprotein A1): ISO PMID:21726101; ISO PMID:25115832; ISO PMID:27015844
- Mbl2 (mannose binding lectin 2): severity, ISO PMID:27824315
- RT1-Ha (RT1 class II, locus Ha): ISO from CTD PMID:19349983; ISO PMID:30267609 | disease progression, ISO PMID:28275747 | susceptibility, ISO PMID:30267609 | treatment, ISO PMID:29300980
- Nfkbia (NFKB inhibitor alpha): disease progression, ISO PMID:29093318
- Birc3 (baculoviral IAP repeat-containing 3): ameliorates, ISO PMID:25902529
- Tlr2 (toll-like receptor 2): ISO PMID:28414577 | disease progression, ISO PMID:25337250 | treatment, ISO PMID:25771704
- Foxp3 (forkhead box P3): ISO PMID:18673437; ISO PMID:21489307
- Cd274 (CD274 molecule): ISO PMID:26266813 | treatment, ISO PMID:20460044
- Tlr4 (toll-like receptor 4): ISO PMID:28414577
- Stat2 (signal transducer and activator of transcription 2): ISO PMID:30842274
- RT1-Bb (RT1 class II, locus Bb): ISO PMID:16893387; ISO PMID:29287219 | treatment, ISO PMID:16237774
- Il12b (interleukin 12B): susceptibility, ISO PMID:25469587
- Pdcd1 (programmed cell death 1): ISO PMID:20700634; ISO PMID:28983583 | disease progression, ISO PMID:30016557
- Il2 (interleukin 2): susceptibility, ISO PMID:19105930
- Hp (haptoglobin): ISO from CTD PMID:16597321
- Tnfsf13b (TNF superfamily member 13b): treatment, ISO PMID:30660173
- Mir146a (microRNA 146a): ISO PMID:23698745
- Il18 (interleukin 18): disease progression, ISO PMID:27470888
- Il1rl1 (interleukin 1 receptor-like 1): ISO PMID:28381383 | severity, ISO PMID:27180842
- Il12a (interleukin 12A): ISO PMID:26062743
- Klrk1 (killer cell lectin like receptor K1): susceptibility, ISO PMID:20648603
- C2 (complement C2): susceptibility, IAGP PMID:22610944
- Keap1 (Kelch-like ECH-associated protein 1): ISO PMID:22459801
- Tlr9 (toll-like receptor 9): ISO PMID:18215354; ISO PMID:24622882; ISO PMID:27126946 | severity, ISO PMID:19513613; ISO PMID:30453064
- Ctla4 (cytotoxic T-lymphocyte-associated protein 4): susceptibility, ISO PMID:16489681
- Cemip2 (cell migration inducing hyaluronidase 2): susceptibility, ISO PMID:22610944
- Cd163 (CD163 molecule): ISO PMID:26339412
- Tap1 (transporter 1, ATP binding cassette subfamily B member): ISO PMID:21843574
- Krt18 (keratin 18): disease progression, ISO PMID:20334631 | severity, ISO PMID:28579343
- Tert (telomerase reverse transcriptase): susceptibility, ISO PMID:29507683
- Itih4 (inter-alpha-trypsin inhibitor heavy chain 4): ISO PMID:24836184
- Lepr (leptin receptor): ISO PMID:17060687
- Mpl (MPL proto-oncogene, thrombopoietin receptor): ISO PMID:28871230
- Tgfb1 (transforming growth factor, beta 1): ISO PMID:28700046
- Jak1 (Janus kinase 1): disease progression, ISO PMID:22901011
- Apoe (apolipoprotein E): susceptibility, ISO PMID:20961200
- RT1-Ba (RT1 class II, locus Ba): disease progression, ISO PMID:16883532 | susceptibility, ISO PMID:14562382; ISO PMID:22807686; ISO PMID:30168489 | treatment, ISO PMID:15237447; ISO PMID:27386643
- Il4 (interleukin 4): disease progression, ISO PMID:26281177 | treatment, ISO PMID:21331994
- Sting1 (stimulator of interferon response cGAMP interactor 1): susceptibility, ISO PMID:30593207
- Stat4 (signal transducer and activator of transcription 4): susceptibility, ISO PMID:25829184
- Ccn2 (cellular communication network factor 2): ISO from CTD PMID:17657819
- Prdm1 (PR/SET domain 1): disease progression, ISO PMID:31100710
- Ido1 (indoleamine 2,3-dioxygenase 1): ISO PMID:28465467
- Ccl2 (C-C motif chemokine ligand 2): ISO PMID:26281331
- Tnfaip3 (TNF alpha induced protein 3): susceptibility, ISO PMID:28784141
- Tlr3 (toll-like receptor 3): susceptibility, ISO PMID:23076446; ISO PMID:26024592
- RT1-Hb-ps1 (RT1 class II, locus Hb, pseudogene 1): ISO from CTD PMID:19349983 | severity, ISO PMID:21274863 | susceptibility, ISO PMID:19349983; ISO PMID:21310144; ISO PMID:22737229; 3 more | treatment, ISO PMID:25109699
- Ppp1r15a (protein phosphatase 1, regulatory subunit 15A): ISO PMID:26234401
- Cxcl10 (C-X-C motif chemokine ligand 10): ISO PMID:18234638 | treatment, ISO PMID:30660173
- Ccl5 (C-C motif chemokine ligand 5): severity, ISO PMID:17711627
- Ube2l3 (ubiquitin-conjugating enzyme E2L 3): ISO from CTD PMID:24162738
- Cd1d1 (CD1d1 molecule): ISO PMID:29643189
- Eif2ak3 (eukaryotic translation initiation factor 2 alpha kinase 3): ISO PMID:26234401
- Adar (adenosine deaminase, RNA-specific): treatment, ISO PMID:24351124
- Ifng (interferon gamma): ISO PMID:26684441; ISO PMID:28465467
- Il21 (interleukin 21): exacerbates, ISO PMID:25243706; ISO PMID:28500636 | susceptibility, ISO PMID:23354321 | treatment, ISO PMID:26840345; ISO PMID:29879024; ISO PMID:30260401; 2 more
- Zfhx3 (zinc finger homeobox 3): ISO PMID:20534899
- Il33 (interleukin 33): severity, ISO PMID:27180842 | treatment, ISO PMID:25714983
- Klrc1 (killer cell lectin like receptor C1): severity, ISO PMID:28328926
- Gpt (glutamic--pyruvic transaminase): disease progression, ISO PMID:28007350 | treatment, ISO PMID:29279233
- RT1-Db1 (RT1 class II, locus Db1): disease progression, ISO PMID:16883532 | susceptibility, ISO PMID:16237774

Shown not to apply (3):
- RT1-Bb : no association, ISO PMID:28267888
- Pdcd1 : no association, ISO PMID:25736598
- Tgfb1 : no association, ISO PMID:28700046

Disease: Chronic Hepatitis B
INFLAMMATION of the LIVER in humans caused by HEPATITIS B VIRUS lasting six months or more. It is primarily transmitted by parenteral exposure, such as transfusion of contaminated blood or blood products, but can also be transmitted via sexual or intimate personal contact.
Identifier: DOID:9008163
Parent terms: is a hepatitis B; is a Chronic Hepatitis
